# PMC2878851 F1

Organism: Homo sapiens
Source: Enrichr library PFOCR Pathways 2023
Set type: genes read from a pathway figure of a published paper
Resource: https://pfocr.wikipathways.org/

Genes (10):
- CCNB1-PS
- APC (APC regulator of Wnt signaling pathway)
- CCNB1 (cyclin B1)
- NEK2 (NIMA related kinase 2)
- CDC20 (cell division cycle 20)
- MCM3 (minichromosome maintenance complex component 3)
- SPARC (secreted protein acidic and cysteine rich)
- MAF (MAF bZIP transcription factor)
- PTEN (phosphatase and tensin homolog)
- CDKN1A (cyclin dependent kinase inhibitor 1A)

Study: PMC2878851
